Set: PMC8027469 F2
Species: Homo sapiens
Database: Enrichr library PFOCR Pathways 2023
Study: PMC8027469
Set type: genes read from a pathway figure of a published paper
Resource: https://pfocr.wikipathways.org/

Genes (16):
- MDM2 (MDM2 proto-oncogene)
- ELK1 (ETS transcription factor ELK1)
- CDH1 (cadherin 1)
- SMAD4 (SMAD family member 4)
- MDM4 (MDM4 regulator of p53)
- ITGB1 (integrin subunit beta 1)
- SMAD3 (SMAD family member 3)
- EGFR (epidermal growth factor receptor)
- AKT1 (AKT serine/threonine kinase 1)
- RAF1 (Raf-1 proto-oncogene, serine/threonine kinase)
- EIF3C (eukaryotic translation initiation factor 3 subunit C)
- MMP9 (matrix metallopeptidase 9)
- TIMP1 (TIMP metallopeptidase inhibitor 1)
- HIF1A (hypoxia inducible factor 1 subunit alpha)
- PCNA (proliferating cell nuclear antigen)
- QKI (QKI, KH domain containing RNA binding)
